Weaver syndrome
Rattus norvegicus, Alliance of Genome Resources disease annotations

A syndrome that is characterized by prenatal and postnatal overgrowth, accelerated osseous maturation, characteristic craniofacial appearance, and developmental delay and has material basis in heterozygous mutation in the EZH2 gene on chromosome 7q36.

Identifier: DOID:14731
Synonyms: camptodactyly-overgrowth-unusual facies syndrome; EZH2-RELATED DISORDER; Weaver-like syndrome; Weaver-Smith syndrome; Weaver-Williams syndrome; WSS
Parent terms: is a congenital hypothyroidism; is a autosomal dominant disease; is a Congenital Hand Deformities; is a Multiple Abnormalities; is a Craniofacial Abnormalities
Evidence codes: IEA electronic annotation

Associated genes (1):
- Ezh2 (enhancer of zeste 2 polycomb repressive complex 2 subunit): implicated via orthology, IEA based on EZH2 (Hsa), Ezh2 (Mmu)
